Organism: Homo sapiens
Source: DSigDB
Evidence: Therapeutic Target Database

Inhibitor (5):
MMP3, MMP9, MMP1, MMP13, MMP2

Compound: RS-130830
